microRNA set: protein phosphatase 4 complex (GO:0030289)
Species: Homo sapiens
Database: miEAA, GO Annotations indirect mature

microRNAs (41):
hsa-miR-1-3p, hsa-miR-101-3p, hsa-miR-106b-5p, hsa-miR-1229-3p, hsa-miR-1238-3p, hsa-miR-1277-3p, hsa-miR-1277-5p, hsa-miR-1285-5p, hsa-miR-1304-3p, hsa-miR-149-5p, hsa-miR-16-5p, hsa-miR-183-5p, hsa-miR-186-5p, hsa-miR-190a-3p, hsa-miR-26a-5p, hsa-miR-26b-5p, hsa-miR-297, hsa-miR-30d-5p, hsa-miR-31-5p, hsa-miR-3124-3p, hsa-miR-320a-3p, hsa-miR-3613-3p, hsa-miR-369-3p, hsa-miR-374c-5p, hsa-miR-3924,
hsa-miR-425-5p, hsa-miR-4662a-5p, hsa-miR-4719, hsa-miR-5011-5p, hsa-miR-548at-5p, hsa-miR-5580-3p, hsa-miR-561-3p, hsa-miR-567, hsa-miR-615-3p, hsa-miR-642a-3p, hsa-miR-642b-3p, hsa-miR-655-3p, hsa-miR-670-3p, hsa-miR-9-5p, hsa-miR-92a-3p, hsa-miR-98-5p
